Serum iron raised
Homo sapiens, DisGeNET, all sources

UMLS: C0151900
Class: Finding

Score 0.1 to 0.3 (10):
- BCS1L (BCS1 ubiquinol-cytochrome c reductase complex chaperone)
- BMP2 (bone morphogenetic protein 2)
- HFE (homeostatic iron regulator)
- PKLR (pyruvate kinase L/R)
- TFR2 (transferrin receptor 2)
- KIF23 (kinesin family member 23)
- SKIC3 (SKI3 subunit of superkiller complex)
- STEAP3 (STEAP3 metalloreductase)
- HAMP (hepcidin antimicrobial peptide)
- HJV (hemojuvelin BMP co-receptor)
